Gene set: Factor VIII deficiency
Species: Homo sapiens
Database: Enrichr library Jensen DISEASES
Set type: genes associated with a disease
Resource: http://diseases.jensenlab.org/

Genes (9):
VWF, F2, SERPINA5, MCFD2, F11, F8, F3, LMAN1, F9
